Organism: Danio rerio
Source: Gene Ontology annotations
Aspect: molecular function
Evidence codes: IBA biological aspect of ancestor

Genes annotated directly: enables, IBA (10):
krt1-19d krt1-19e krt15 krt4 krt5 krt8 krt96 si:dkey-222f2.1 si:dkey-222n6.2 zgc:136930

GO term: structural constituent of skin epidermis
The action of a molecule that contributes to the structural integrity of an epidermal cutaneous structure.
Identifier: GO:0030280
Parent terms: is a structural molecule activity
